Dilated cardiomyopathy with ataxia ORPHA:66634
Homo sapiens, Enrichr library Orphanet Augmented 2021

Set type: genes associated with a disease
Resource: http://www.orphadata.org/

Genes (101):
MRPS18C MCEE PMPCB NDUFAF2 MRPS14 NDUFA12 COX6C CISD2 MRPS33 COX16 NDUFAB1 ATP5MJ POMP MRPS31 YEATS4 NDUFC1 NDUFB9 RWDD1 MRPL51 TRMT10C UQCC5 ATP5PO AK6 NDUFB5 COQ5
NDUFS4 ATP5MG SLIRP TIMM8B COXFA4 NDUFB3 POLR2K RBIS FKBP3 PDCD5 MRPL13 MTX2 MRPL39 CMC1 TPRKB SUCLG1 EEF1E1 METTL5 TMEM126B MRPL46 MRPL32 MRPS28 KGD4 RPL35A RWDD3
HIKESHI AIMP1 IMMP1L PSMA2 MRPL47 NDUFB4 LSM3 NDUFB6 ATP5F1C ANAPC10 HINT1 MRPL50 BOLA3 CISD1 MRPL33 MRPL1 HPF1 SNRPG VPS29 SSBP1 EBAG9 NDUFA6 TMEM14B HDDC2 NDUFV2
COX7A2 MRPS10 CWC15 TOMM5 MRPL40 MRPL22 SNRPE ATP5PF NFU1 TMEM126A COX7C ENY2 DPY30 PIN4 ZCRB1 NDUFAF4 SMIM19 NDUFA1 MRPS22 UQCRQ IER3IP1 DNAJC19 COX17 LSM5 GPN3
PSMA3
